Curated Gene Ontology annotations of one organism
Evidence codes: IDA direct assay; ISS sequence or structural similarity

alpha,alpha-trehalose phosphorylase (configuration-retaining) activity (molecular function, GO:0033832)
- TP (Trehalose phosphorylase): enables, ISS

peroxidase activity (molecular function, GO:0004601)
- B3EWG7 (Peroxidase): enables, IDA

glucose 6-phosphate metabolic process (biological process, GO:0051156)
- TP: involved in, ISS

glucose metabolic process (biological process, GO:0006006)
- TP: involved in, ISS

trehalose metabolic process (biological process, GO:0005991)
- TP: involved in, ISS

Organism: Pleurotus pulmonarius
